agtr2
Homo sapiens, Harmonizome dataset GeneRIF Biological Term Annotations

angiotensin II receptor, type 2. The protein encoded by this gene belongs to the G-protein coupled receptor 1 family, and functions as a receptor for angiotensin II. It is an intergral membrane protein that is highly expressed in fetus, but scantily in adult tissues, except brain, adrenal medulla, and atretic ovary. This receptor has been shown to mediate programmed cell death and this apoptotic function may play an important role in developmental biology and pathophysiology. Mutations in this gene are been associated with X-linked mental retardation. [provided by RefSeq, Jan 2010] (NCBI Entrez Gene Database, 186)

Set type: biological term
Association: gene-biological term associations from literature-supported statements describing functions of genes
Measurement: association by literature curation

Genes (3):
AGTR1, AGTR2, TIMP3
